# Dendritic-like cell, Heart

Organism: Mus musculus
Source: CellMarker 2.0
Tissue: Heart
Condition: normal

Marker genes (2):
- Itgam (integrin alpha M): experiment (PMID 30912746)
- Cd209a (CD209a antigen): experiment (PMID 30912746)

Papers: Single-cell expression profiling reveals dynamic flux of cardiac stromal, vascular and immune cells in health and injury. eLife 2019 (PMID 30912746)
